# Zfp326

Organism: Mus musculus
Source: miEAA, miRTarBase mature

microRNAs (9):
- mmu-miR-1927
- mmu-miR-329-3p
- mmu-miR-362-3p
- mmu-miR-466f-3p
- mmu-miR-466q
- mmu-miR-467f
- mmu-miR-6418-3p
- mmu-miR-669c-3p
- mmu-miR-6934-3p
